Organism: Homo sapiens
Source: Institute of Bioinformatics, Enrichment Map gene sets

Genes (15):
- FOXO3 (forkhead box O3)
- GSK3B (glycogen synthase kinase 3 beta)
- IRS1 (insulin receptor substrate 1)
- MAPK1 (mitogen-activated protein kinase 1)
- MAPK3 (mitogen-activated protein kinase 3)
- MAPK7 (mitogen-activated protein kinase 7)
- MAPK8 (mitogen-activated protein kinase 8)
- MAPK9 (mitogen-activated protein kinase 9)
- NTRK1 (neurotrophic receptor tyrosine kinase 1)
- NTRK2 (neurotrophic receptor tyrosine kinase 2)
- PLCG1 (phospholipase C gamma 1)
- PTK2B (protein tyrosine kinase 2 beta)
- RAF1 (Raf-1 proto-oncogene, serine/threonine kinase)
- SHC1 (SHC adaptor protein 1)
- SHC4 (SHC adaptor protein 4)

Pathway: BDNF
